Kinase: CDK9 (cyclin dependent kinase 9)
Species: Homo sapiens
Database: KEA3, PTMsigDB library
Content: substrates from PTMsigDB

Substrates (13):
TP53, NCOA2, H1-1, SMAD3, SUPT5H, CDK9, POLR2A, SMAD1, XRN2, RB1, RCHY1, BORA, PPARG
